signal recognition particle
Drosophila melanogaster, Gene Ontology annotations

A complex of protein and RNA which facilitates translocation of proteins across membranes.

Identifier: GO:0048500
Parent terms: is a ribonucleoprotein complex; part of cytoplasm
Child terms with annotated genes: signal recognition particle, endoplasmic reticulum targeting (8)
Aspect: cellular component
Evidence codes: IEA electronic annotation

Genes annotated directly: part of, IEA (5):
- Srp54k (Signal recognition particle 54k)
- Srp9 (Signal recognition particle 9)
- Srp72 (Signal recognition particle 72)
- Srp19 (Signal recognition particle 19)
- Srp14 (Signal recognition particle 14)

Further genes annotated to more specific terms (3):
- 7SLRNA:CR32864 (Signal recognition particle 7SL RNA CR32864)
- 7SLRNA:CR42652 (Signal recognition particle 7SL RNA CR42652)
- Srp68 (Signal recognition particle 68)
